Organism: Rattus norvegicus
Source: Rat Genome Database disease ontology annotations
Evidence codes: ISO sequence orthology; ISS sequence or structural similarity

Genes annotated directly (3):
- Stxbp1 (syntaxin binding protein 1): ISO PMID:26216965
- Lztfl1 (leucine zipper transcription factor-like 1): ISO from OMIM; ISO from ClinVar PMID:17576681; ISS from MouseDO
- Stx3 (syntaxin 3): ISO PMID:26216965

Disease: Bardet-Biedl syndrome 17
A Bardet-Biedl syndrome that has material basis in homozygous or compound heterozygous mutation in the LZTFL1 gene on chromosome 3p21.
Identifier: DOID:0110139
Synonyms: BBS17; LZTFL1-RELATED CONDITION
Parent terms: is a Bardet-Biedl syndrome
